GO term: nuclear receptor activity
Species: Macaca mulatta
Database: Gene Ontology annotations
Description: A DNA-binding transcription factor activity regulated by binding to a ligand that modulates the transcription of specific gene sets transcribed by RNA polymerase II. Nuclear receptor ligands are usually lipid-based (such as a steroid hormone) and the binding of the ligand to its receptor often occurs in the cytosol, which leads to its translocation to the nucleus.
Identifier: GO:0004879
Synonyms: ligand-activated sequence-specific DNA binding RNA polymerase II transcription factor activity; RNA polymerase II transcription factor activity, ligand-activated sequence-specific DNA binding
Parent terms: is a DNA-binding transcription factor activity, RNA polymerase II-specific; is a signaling receptor activity; is a ligand-modulated transcription factor activity
Child terms with annotated genes: nuclear steroid receptor activity (21); bile acid nuclear receptor activity (2)
Aspect: molecular function
Evidence codes: IBA biological aspect of ancestor; IEA electronic annotation; ISS sequence or structural similarity

Genes annotated directly (5):
- PPARG (peroxisome proliferator activated receptor gamma): enables, IBA; IEA; ISS
- AR (androgen receptor): enables, IBA; IEA; ISS
- ARNT (aryl hydrocarbon receptor nuclear translocator): contributes to, IEA
- NR1I2 (nuclear receptor subfamily 1 group I member 2): enables, IBA; IEA; ISS
- NKX3-1 (NK3 homeobox 1): enables, IEA; ISS

Genes annotated directly: enables, IBA; IEA (15):
HNF4A, PGR, RORA, ESR1, RXRB, NR1H3, RARB, NR1H4, AHR, RORB, NR1H2, NR1I3, PPARA, NR2F2, NR3C1

Genes annotated directly: enables, IEA (7):
NR4A1 NR4A2 NR4A3 NR5A1 NR5A2 SREBF1 STAT3

Genes annotated directly: enables, IEA; IBA (11):
ESR2, ESRRG, PPARD, RARA, RARG, RORC, RXRA, RXRG, THRA, THRB, VDR

Genes annotated directly: enables, IBA (14):
- A0A5F7ZXU2
- AHRR (aryl-hydrocarbon receptor repressor)
- ESRRA (estrogen related receptor alpha)
- ESRRB (estrogen related receptor beta)
- F7FBW6
- HNF4G (hepatocyte nuclear factor 4 gamma)
- NR1D1 (nuclear receptor subfamily 1 group D member 1)
- NR1D2 (nuclear receptor subfamily 1 group D member 2)
- NR2C1 (nuclear receptor subfamily 2 group C member 1)
- NR2E3 (nuclear receptor subfamily 2 group E member 3)
- NR2F1 (nuclear receptor subfamily 2 group F member 1)
- NR2F6 (nuclear receptor subfamily 2 group F member 6)
- NR3C2 (nuclear receptor subfamily 3 group C member 2)
- NR6A1 (nuclear receptor subfamily 6 group A member 1)

Further genes annotated to more specific terms (6):
- ABHD2 (abhydrolase domain containing 2, acylglycerol lipase)
- GPER1 (G protein-coupled estrogen receptor 1)
- OR51E2 (olfactory receptor, family 51, subfamily E, member 2)
- PAQR7 (progestin and adipoQ receptor family member 7)
- PAQR8 (progestin and adipoQ receptor family member 8)
- PDE3A (phosphodiesterase 3A)
